Organism: Homo sapiens
Source: Enrichr library lncHUB lncRNA Co-Expression
Set type: genes whose expression correlates most with the named gene across public RNA-seq samples
Resource: https://amp.pharm.mssm.edu/lnchub/

Genes (100):
DISP3, CACNA1A, GPBAR1, ADCYAP1R1, TAFA5, NDRG2, PHF21B, CDH20, ASCL1, SLC25A26, FSD1L, KLK12, IL9, RFTN2, TUBE1, C10orf120, CCDC154, GREM2, KCND2, DCX, MYOCD, SHISAL1, LUZP2, GHRH, NDRG3,
PCYT1B, FBXL22, WNT5A, HOXA11, CHRDL2, IGSF9B, KLHL13, CSNK1E, LRCOL1, PPP1R12B, CXXC4, KCNN2, BNC2, TAS1R3, TNFRSF4, PPM1K, PCDH15, SERTM2, CHRM2, PLCB1, CALCA, CLIP3, TSPAN11, CTNND2, KLHL23,
OSTN, CACNA1C, ITGB1BP2, SPARCL1, NTSR2, RIMS2, SNCAIP, PRR16, APBA2, PDZRN3, BRD3OS, ADAMTS19, PCDH20, LRIG1, TCF23, DACT3, AHCYL1, TIPE3, SLC45A1, LRRC49, RNF115, ALDOC, CNRIP1, ISOC1, TAMALIN,
SYTL4, THRA, NTHL1, NKAIN4, RPRM, DIMT1, XKR7, KLHL25, DRP2, KCNB1, NCAM1, LCE1E, KCNN3, RNF144A, UNC5D, MRGPRF, PAX7, STOX1, SMIM45, IZUMO4, OVOL3, ADGRB1, ADCY2, KCNAB3, SLC24A3

Gene list: LINC02030
